PMC7379131 F3
Homo sapiens, Enrichr library PFOCR Pathways 2023

Study: PMC7379131
Set type: genes read from a pathway figure of a published paper
Resource: https://pfocr.wikipathways.org/

Genes (9):
- CCL12
- CCL2 (C-C motif chemokine ligand 2)
- CCL22 (C-C motif chemokine ligand 22)
- CSF1 (colony stimulating factor 1)
- CXCL12 (C-X-C motif chemokine ligand 12)
- EGF (epidermal growth factor)
- FOXP3 (forkhead box P3)
- MIF (macrophage migration inhibitory factor)
- MMP9 (matrix metallopeptidase 9)
